microRNA set: MAT2A
Species: Homo sapiens
Database: miEAA, NPInter mature

microRNAs (219):
hsa-miR-100-3p hsa-miR-101-3p hsa-miR-103b hsa-miR-106a-3p hsa-miR-106b-3p hsa-miR-1179 hsa-miR-1205 hsa-miR-122-3p hsa-miR-1226-3p hsa-miR-1228-3p hsa-miR-1233-3p hsa-miR-1236-3p hsa-miR-1237-3p hsa-miR-124-3p hsa-miR-1250-5p hsa-miR-1252-5p hsa-miR-1256 hsa-miR-125a-3p hsa-miR-1262 hsa-miR-1263 hsa-miR-1264 hsa-miR-1267 hsa-miR-1276 hsa-miR-1289 hsa-miR-1294
hsa-miR-1296-5p hsa-miR-1297 hsa-miR-132-3p hsa-miR-1323 hsa-miR-1324 hsa-miR-134-5p hsa-miR-135a-3p hsa-miR-135a-5p hsa-miR-135b-3p hsa-miR-141-3p hsa-miR-142-3p hsa-miR-143-3p hsa-miR-146a-3p hsa-miR-146b-3p hsa-miR-147a hsa-miR-148a-3p hsa-miR-148b-3p hsa-miR-150-3p hsa-miR-152-3p hsa-miR-153-3p hsa-miR-17-3p hsa-miR-184 hsa-miR-185-3p hsa-miR-186-3p hsa-miR-18a-3p
hsa-miR-18b-3p hsa-miR-194-3p hsa-miR-1972 hsa-miR-200b-3p hsa-miR-200c-3p hsa-miR-203a-3p hsa-miR-205-3p hsa-miR-20a-3p hsa-miR-20b-3p hsa-miR-21-3p hsa-miR-211-5p hsa-miR-2110 hsa-miR-219a-2-3p hsa-miR-22-3p hsa-miR-221-3p hsa-miR-222-3p hsa-miR-224-3p hsa-miR-2276-3p hsa-miR-26a-2-3p hsa-miR-26b-3p hsa-miR-27a-3p hsa-miR-27b-3p hsa-miR-28-3p hsa-miR-2909 hsa-miR-299-3p
hsa-miR-29a-3p hsa-miR-29b-1-5p hsa-miR-29b-2-5p hsa-miR-29c-3p hsa-miR-30a-3p hsa-miR-30b-3p hsa-miR-30c-1-3p hsa-miR-30d-3p hsa-miR-30e-3p hsa-miR-31-3p hsa-miR-3118 hsa-miR-3121-3p hsa-miR-3126-3p hsa-miR-3127-5p hsa-miR-3133 hsa-miR-3136-5p hsa-miR-3137 hsa-miR-3139 hsa-miR-3142 hsa-miR-3146 hsa-miR-3153 hsa-miR-3155a hsa-miR-3156-5p hsa-miR-3159 hsa-miR-3160-3p
hsa-miR-3164 hsa-miR-3166 hsa-miR-3167 hsa-miR-3169 hsa-miR-3173-3p hsa-miR-3182 hsa-miR-3185 hsa-miR-3198 hsa-miR-32-3p hsa-miR-320a-3p hsa-miR-320b hsa-miR-320c hsa-miR-320d hsa-miR-320e hsa-miR-324-3p hsa-miR-326 hsa-miR-329-3p hsa-miR-338-3p hsa-miR-33b-3p hsa-miR-340-3p hsa-miR-362-3p hsa-miR-367-3p hsa-miR-376a-5p hsa-miR-410-3p hsa-miR-412-3p
hsa-miR-423-3p hsa-miR-424-3p hsa-miR-4258 hsa-miR-4267 hsa-miR-4269 hsa-miR-4270 hsa-miR-4274 hsa-miR-4275 hsa-miR-4279 hsa-miR-4282 hsa-miR-4287 hsa-miR-429 hsa-miR-4290 hsa-miR-4294 hsa-miR-4302 hsa-miR-4306 hsa-miR-4309 hsa-miR-4310 hsa-miR-4317 hsa-miR-4328 hsa-miR-4465 hsa-miR-452-3p hsa-miR-455-3p hsa-miR-4644 hsa-miR-483-3p
hsa-miR-484 hsa-miR-485-3p hsa-miR-488-3p hsa-miR-489-3p hsa-miR-491-3p hsa-miR-494-3p hsa-miR-499a-3p hsa-miR-501-3p hsa-miR-506-3p hsa-miR-508-3p hsa-miR-509-3p hsa-miR-510-5p hsa-miR-512-3p hsa-miR-513b-5p hsa-miR-515-3p hsa-miR-519d-3p hsa-miR-519e-3p hsa-miR-520f-3p hsa-miR-520g-3p hsa-miR-520h hsa-miR-526b-3p hsa-miR-548a-3p hsa-miR-548b-3p hsa-miR-548d-3p hsa-miR-548e-3p
hsa-miR-548f-3p hsa-miR-548g-3p hsa-miR-548m hsa-miR-548n hsa-miR-548o-3p hsa-miR-548q hsa-miR-548s hsa-miR-548t-5p hsa-miR-548u hsa-miR-550a-5p hsa-miR-570-3p hsa-miR-571 hsa-miR-580-3p hsa-miR-581 hsa-miR-582-3p hsa-miR-583 hsa-miR-586 hsa-miR-589-3p hsa-miR-590-3p hsa-miR-595 hsa-miR-596 hsa-miR-600 hsa-miR-610 hsa-miR-614 hsa-miR-616-3p
hsa-miR-620 hsa-miR-628-3p hsa-miR-629-3p hsa-miR-634 hsa-miR-641 hsa-miR-644a hsa-miR-648 hsa-miR-664a-3p hsa-miR-670-3p hsa-miR-708-3p hsa-miR-874-3p hsa-miR-876-3p hsa-miR-877-3p hsa-miR-885-3p hsa-miR-924 hsa-miR-92a-2-5p hsa-miR-93-3p hsa-miR-942-5p hsa-miR-96-3p
